Organism: Mus musculus
Source: miEAA, GO Annotations indirect mature

microRNAs (10):
mmu-let-7b-5p, mmu-miR-10a-5p, mmu-miR-10b-5p, mmu-miR-1192, mmu-miR-290a-5p, mmu-miR-292a-5p, mmu-miR-339-5p, mmu-miR-377-3p, mmu-miR-495-3p, mmu-miR-706

microRNA set: alpha2-adrenergic receptor activity (GO:0004938)
